Organism: Candida dubliniensis CD36
Source: Gene Ontology annotations
Aspect: molecular function
Evidence codes: IEA electronic annotation

Genes annotated directly: enables, IEA (8):
AMS1, ATC1, CD36_31460, CD36_51100, GAL10, GCA1, GCA2, ROT2

Further genes annotated to more specific terms (7):
GLK4, HXK2, OFD1, CD36_16110, ENG1, GLK1, HXK1

GO term: carbohydrate binding
Binding to a carbohydrate, which includes monosaccharides, oligosaccharides and polysaccharides as well as substances derived from monosaccharides by reduction of the carbonyl group (alditols), by oxidation of one or more hydroxy groups to afford the corresponding aldehydes, ketones, or carboxylic acids, or by replacement of one or more hydroxy group(s) by a hydrogen atom. Cyclitols are generally not regarded as carbohydrates.
Identifier: GO:0030246
Synonyms: sugar binding
Parent terms: is a binding
Child terms with annotated genes: polysaccharide binding (1); monosaccharide binding (6)
